microRNA set: POLR1D
Species: Homo sapiens
Database: miEAA, NPInter mature

microRNAs (50):
- hsa-miR-27b-3p
- hsa-miR-613
- hsa-miR-4273
- hsa-miR-29a-3p
- hsa-miR-153-3p
- hsa-miR-769-3p
- hsa-miR-544a
- hsa-miR-3130-3p
- hsa-miR-5590-3p
- hsa-miR-618
- hsa-miR-29c-3p
- hsa-miR-337-3p
- hsa-miR-576-3p
- hsa-miR-20a-3p
- hsa-miR-200c-3p
- hsa-miR-6835-3p
- hsa-miR-4277
- hsa-miR-767-3p
- hsa-miR-219a-1-3p
- hsa-miR-1294
- hsa-miR-217-5p
- hsa-miR-302a-3p
- hsa-miR-409-5p
- hsa-miR-34c-5p
- hsa-miR-449b-3p
- hsa-miR-643
- hsa-miR-656-3p
- hsa-miR-208a-3p
- hsa-miR-374a-3p
- hsa-miR-200b-3p
- hsa-miR-208b-3p
- hsa-miR-3168
- hsa-miR-26a-1-3p
- hsa-miR-488-3p
- hsa-miR-182-3p
- hsa-miR-500a-3p
- hsa-miR-224-5p
- hsa-miR-3123
- hsa-miR-582-3p
- hsa-miR-448
- hsa-miR-655-3p
- hsa-miR-449a
- hsa-miR-499a-3p
- hsa-miR-29b-2-5p
- hsa-miR-155-3p
- hsa-miR-142-3p
- hsa-miR-4316
- hsa-miR-4282
- hsa-miR-429
- hsa-miR-28-3p
